Organism: Homo sapiens
Source: Rat Genome Database disease ontology annotations
Evidence codes: IAGP association of genotype and phenotype; ISS sequence or structural similarity

Genes annotated directly (1):
- CABP2 (calcium binding protein 2): IAGP from ClinVar; IAGP from OMIM; IAGP from ClinVar PMID:24033266; 2 more

Disease: autosomal recessive nonsyndromic deafness 93
An autosomal recessive nonsyndromic deafness that has material basis in mutation in the CABP2 gene on chromosome 11q13.
Identifier: DOID:0110537
Synonyms: autosomal recessive deafness 93; AUTOSOMAL RECESSIVE NONSYNDROMIC HEARING LOSS 93; CABP2-RELATED CONDITION; CABP2-RELATED DISORDERS; DFNB93
Parent terms: is a autosomal recessive nonsyndromic deafness
